Transcription factor: ZNF33B (zinc finger protein 33B)
Species: Homo sapiens
Database: ChEA3 tissue library, retina
Content: genes co-expressed with the factor in samples of this tissue

Co-expressed genes (300):
SMARCAD1, DHX36, KLHL23, CCNT2, PTBP2, CDH12P2, MLLT10, PBRM1, MTF2, KBTBD6, ZKSCAN7, ZFP62, SLC44A5, ACVR2B, SNAPC3, NSUN6, CPSF6, NAA16, ZSCAN23, TGFBR1, TRIM33, CREB1, CASD1, N4BP2, TNKS,
PURG, RP3-403A15.5, SRSF12, PDE7A, CBR4, KIAA1958, TMEM170B, ZMYM2, SPAST, RP4-635E18.9, CCT6A3P, PPIEL, RFX3, PGAP1, EPC2, PHF14, PMS1, FAM117B, RCOR3, ZNF678, ZNF84, BCL11A, MATR3, ZNF138, ZNF141,
DCAF16, PHOSPHO2, TRIM24, GTF2I, CBLB, ARL5B, ZNF354C, EIF3EP1, GLCCI1, TRIM13, MAPK8, PLEKHA8, C2orf68, STOX2, FUT9, MASP2, ADGRB3, FUBP1, ZNF454, ZBTB10, TOP2B, RBM12B, SECISBP2, C8orf44, KMT5B,
CAVIN4, RP4-777O23.3, OSGEPL1, SREK1, NR2C2, CCDC138, ATF2, ZSCAN12, ZNF608, NKTR, CNTRL, NSD3, IQCB1, SMAD9, E2F5, NR2C1, NAALAD2, FZD3, ZNF195, CD207, PCDHA3, PHIP, CEP68, CHD7, SLCO5A1,
TRIM71, GRIP1, PSPC1, PAPOLG, CRACD, ZNF22, ZNF197, ZSCAN9, SF3B1, ATF7IP, AC011290.5, LCORL, CRBN, MEIS1, PRP4K, RAB39A, BICD1, PLCL2, ANKRD18EP, CCNJ, ADGRL2, ZNF322, ZNF655, ADGRA3, STAU2,
NRARP, CCT6A2P, SENP7, AC092835.2, C2CD5, ZSCAN16, DHX9, MTX3, NBPF12, TAFA2, ZBTB26, UBR5, C14orf39, CNOT6, PAN3, GREB1, DEUP1, CCDC39, SH3YL1, ANAPC4, SEPSECS, RNF38, ZNF248, DYNLT2, BEND4,
DMTF1, TRMT13, AKT3, CCDC112, PBX1, NHLRC3, SINHCAF, ZNF662, ARMC8, SLC16A9, TSTD2, U2SURP, XPA, TTC21B, RP11-295P9.13, RASGEF1B, LCOR, FAM13C, RC3H2, MYO16, EFCAB7, ZNF660, AC007386.3, ZBTB39, NFXL1,
PHF20L1, HNRNPU, WDR33, ZNF3, KIAA0408, RNF144A, DCP1A, SESTD1, CAMSAP2, FAM76B, USP42, THAP9, DHX15, UBXN2B, ZNF852, FAM184A, THUMPD2, DACH1, CREB3L4, PTMA, TRDMT1, NDUFAF7, ZNF10, RP11-159H10.1, KALRN,
PTCD3, ANKRD10, MARCHF6, POU3F2, C9orf72, RBBP4, WDR48, PDIK1L, VASH2, RMP64, CCDC14, CXXC4, MSL2, AASDHPPT, TARBP1, AADAT, EMSY, PCDHB15, CYP7B1, ZNF605, TAS2R20, H3-3A, RBM48, DPY19L2, REV1,
SFPQ, RP11-263K4.1, WDR27, PNISR, ZNF596, GPR135, CREBZF, PPWD1, NRCAM, TPR, CIBAR1, ZNF117, ZKSCAN1, ZNF140, KCNMB4, PTPRO, ZDHHC17, ZKSCAN8, SP3, AGAP4, GPR19, SMARCA5, PRDM10, ELOCP19, AC069282.6,
CHD1, PHF10, JAKMIP2, ZNF292, WDR35, TMTC4, CEP170, TADA1, NEK3, SLC4A8, PLXNC1, TCERG1, IMMP1L, PUM2, HNRNPDL, ZNF107, CSRNP3, CNOT2, ZBED8, SETDB1, PCDHA8, ZNF572, MRPS31P5, THSD7A, ANKRD31,
MAML3, LRRTM3, ZNF718, TRIM52, NHLRC2, UHRF2, PCNX4, TIA1, TFDP2, PCGF3, TMEM169, RIMKLBP2, CDCA4P1, SLC25A36, ANGEL2, BCLAF1, RBAK, ARID4B, WDCP, RIPPLY2, SAMTOR, NUDT3, AASDH, ZNF732, UBN2
